CENPB (centromere protein B)
Homo sapiens, ChEA3 tissue library, lymphatic

Content: genes co-expressed with the factor in samples of this tissue

Co-expressed genes (300):
GNA11, GIPC1, SDF4, B3GALT6, PPP1R14B, CDC34, UBTD1, MEX3D, CTTN, PTDSS2, TSR3, KIAA2013, ADAM15, BOK, LRRC47, EVA1B, TMEM250, ARPC1A, PLCB3, CAVIN1, LRRC8A, NR2F6, RCN3, RP11-80H5.5, ZNF787,
SENP3, AVEN, SH3RF3, NES, SYDE1, ATAD3A, LRFN4, TAX1BP3, SH3GL1, TAOK2, NACC1, ITGB5, DAPK3, RAB32, CDC42EP5, CCDC85B, RHBDF1, COL18A1, CD151, LMNA, ZNF768, BTBD6, CDC42BPB, ICMT, ZNRF2P1,
S100A16, MGAT4B, AGRN, EVC, DVL1, MBD3, IRAK1, MAP3K11, DOHH, PLS3, HES4, GJD3, GPSM1, RNH1, MTCH1, FJX1, CLTB, RPS6KA4, RPP25, CCDC9B, NHLRC1, LAMB1, RIN1, SLC39A13, ANKRD13B,
YKT6, GPX1, ECE1, PHETA1, PHC2, TRIP6, STRN4, OAF, VIM, ARHGEF17, STK25, TAF6L, PPM1F, MYO1C, TSPAN9, GPC1, AKR7A2, FAM171A2, PGAP6, CLEC14A, SQSTM1, SCARF2, VAT1, ENDOG, CAVIN3,
NIBAN2, ZNF512B, CTD-3162L10.5, RRP36, BCAR1, TUBB6, CDC42EP1, BRI3, GAS2L1, UBAC1, HRAS, AJUBA, EGFL7, GALR3, LINC02693, STK11, TPD52L2, SRXN1, TMEM158, MAP2K2, EHD4, RTN4, MARVELD1, CAPN2, SPR,
PIP5K1C, NCLN, PVR, DIRAS3, SHC1, PTGES2, MFN2, FRMD6, SOX12, APLP2, RAB13, FAM162B, DAGLA, PLPPR2, CTB-50L17.10, DPYSL4, ARHGAP23, CNOT12, HIC1, LMNB2, TRIB3, GPX8, SLC2A4RG, AP2S1, C1orf122,
CTNNA1, RP11-989E6.13, BMP1, MYOF, SH3BP4, SMG5, MACROD1, SCAF1, SLC39A1, SNX7, TRAF7, NOC2L, CCN2, EIF3B, EN2, RP11-443P15.2, FSCN1, DDO, MATN3, UCHL1, CTIF, SNX12, AKAP12, PLXNA2, IER5L,
KIF1C, GBX2, LRRC59, TTLL12, WLS, NT5E, SLC6A15, SLC27A4, PKN1, ZNF837, FBLIM1, ENG, MARCHF2, MAPK12, CLIC4, FLNB, PLOD1, POPDC3, IGFBP4, KCTD8, ALYREF, AFAP1, IL17RC, SEMA3F, CLDN5,
DNASE1L1, NFE2L1, TKT, PAK4, PRKCSH, DAP, KISS1, CPTP, LRRC73, RAB11FIP3, SPNS2, CST3, CEP170B, ZNF579, TAF13, UNC13B, DKK3, FAM43A, PDGFB, PRPF19, NELFB, LTBR, ESM1, GRK5, IFNE,
CUEDC1, VARS1, GNG11, BNC1, FBXO17, RAC3, CD59, SOX18, TPRN, CKAP4, ARHGEF28, CCDC188, ZNF598, CLPTM1L, RHOBTB1, YIF1A, PRSS23, C8orf82, RNPEP, P3H1, EPHB2, TGM2, MMRN2, ANO7L1, PARVA,
PTPN14, SHB, MCMBP, ZNF428, DNAAF9, RETREG2, RP11-53M11.5, MAGED2, S100A3, DOCK6, HELZ2, FAM171A1, PSMD2, DUSP3, NHERF2, HSPG2, P4HB, SLC35E4, BOD1, FKBP10, MCAM, CYFIP1, MGLL, TSEN34, NECTIN2,
LAMC1, MLLT1, ARAP3, WIZ, PHLDA3, GPRIN1, TEAD4, HSPA12B, KRT18P11, EXT1, NKAPL, PPP1R37, PXDN, COLGALT1, FZD8, DBN1, SERPINE1, NOMO1, CRK, EPHA2, NPLOC4, RAI14, ITGA3, MEIOB, ACVRL1
